Organism: Homo sapiens
Source: Alliance of Genome Resources disease annotations
Evidence codes: IAGP association of genotype and phenotype; IEA electronic annotation; IEP expression pattern

Associated genes (6):
- PMM2 (phosphomannomutase 2): implicated via orthology, IEA based on SEC53 (Sce) | implicated, IAGP
- IGFBP3 (insulin like growth factor binding protein 3): marker, IEP PMID:19207313
- IGF2 (insulin like growth factor 2): marker, IEP PMID:19207313
- IGF1 (insulin like growth factor 1): marker, IEP PMID:19207313
- IGFALS (insulin like growth factor binding protein acid labile subunit): marker, IEP PMID:19207313
- PMM1 (phosphomannomutase 1): implicated via orthology, IEA based on SEC53 (Sce)

Disease: congenital disorder of glycosylation Ia
A congenital disorder of glycosylation I that is characterized by a severe encephalopathy with axial hypotonia, abnormal eye movement, pronounced psychomotor retardation, peripheral neuropathy, cerebellar hypoplasia, and retinitis pigmentosa and has material basis in homozygous or compound heterozygous mutation in the gene encoding phosphomannomutase-2 on chromosome 16p13.
Identifier: DOID:0080552
Synonyms: carbohydrate-deficient glycoprotein syndrome type 1A; carbohydrate-deficient glycoprotein syndrome type Ia; CDG1A; CDG Ia; CDGIa; congenital disorder of glycosylation 1a
Parent terms: is a congenital disorder of glycosylation type I; is a autosomal recessive disease
